Set: GOBP_PROTEIN_LOCALIZATION_TO_MITOCHONDRION
Species: Homo sapiens
Database: MSigDB 2026.2.Hs, GO biological process
Description: protein localization to mitochondrion
Exact source: GO:0070585

Members (117):
ABLIM3 ADCY10 AIP AKT1 ARIH2 ATG13 ATP5IF1 BAG3 BAG4 BAP1 BCAP31 BCS1L BNIP3L C11orf65 CDKN2A COX18 CSNK2A2 DDIT3 DNAJA1 DNAJC15 DNAJC19 DNLZ DNM1L EIF2AK1 FBXO7
FBXW7 FKBP8 FZD5 GRPEL1 GRPEL2 GSK3A GZMB HAX1 HK1 HK2 HPS4 HSP90AA1 HSPA1L HSPA4 HSPA9 HTRA2 HUWE1 IMMP1L IMMP2L ISG15 LEPROT LMAN1 LRRK2 MAIP1 MAPK8
MAPT MARCHF5 MAVS MFF MGARP MICALL2 MOAP1 MTCH1 MTCH2 MTX1 MTX2 MTX3 NMT1 NPEPPS OXA1L PAM16 PARL PIN1 PINK1 PITRM1 PMPCA PMPCB PRKAA1 PRKN RAC2
RALA RHOU RNF186 RNF31 ROMO1 SAE1 SAMM50 SARM1 SH3GLB1 SIAH3 SIRT4 SREBF1 SREBF2 TIMM17A TIMM17B TIMM21 TIMM23 TIMM23B TIMM44 TIMM50 TIMM8A TMEM126A TOMM20 TOMM20L TOMM22
TOMM34 TOMM40 TOMM40L TOMM5 TOMM6 TOMM7 TOMM70 TRABD TSPO UBE2D3 UBE2J2 UBE2L3 UBL4B UBL5 UQCRC1 USP36 VPS11
